Organism: Homo sapiens
Source: Alliance of Genome Resources disease annotations
Evidence codes: IAGP association of genotype and phenotype

Associated genes (1):
- GEMIN4 (gem nuclear organelle associated protein 4): implicated, IAGP

Disease: neurodevelopmental disorder with microcephaly, cataracts, and renal abnormalities
An autosomal recessive intellectual developmental disorder that is characterized by global developmental delay, microcephaly, cataracts, and renal abnormalities and that has material basis in homozygous mutation of the GEMIN4 gene on chromosome 17p13.
Identifier: DOID:0081263
Synonyms: GEMIN4-RELATED CONDITION; NEDMCR; NEDMCR syndrome
Parent terms: is a autosomal recessive intellectual developmental disorder; is a microcephaly; is a kidney disease; is a cataract
